LBD19 binding targets (part 1 of 2)
Arabidopsis thaliana, Plant Cistrome DAP-seq (O'Malley et al. 2016)

Family: LOBAS2
Product: LOB domain-containing protein 19
GEO sample: GSM1925386
Assay: DAP-seq on PCR-amplified, unmethylated leaf genomic DNA
Peaks: 15348
Target rule: peak summit from 1,000 bp upstream to 200 bp downstream of the gene start

Genes with a peak near their start (4329):
4CL1, 4CL3, 5-FCL, AAC2, AAE14, AAE7, AAP8, ABC4, ABCA1, ABCB24, ABCE2, ABCE3, ABCG20, ABCG25, ABCG30, ABCG31, ABCG33, ABCI10, ABCI11, ABCI14, ABCI17, ABCI20, ABCI21, ABCI8, ABIL1,
ABIL2, ABIL3, ACA11, ACA4, ACA8, ACD6, ACHT5, ACP4, ACR5, ACR6, ACR7, ACS4, ACS9, ACT12, ADC2, ADF10, ADF11, ADF7, ADK, ADT6, AGC1.5, AGD1, AGD6, AGD7, AGL19,
AGL30, AGL34, AGL58, AGL86, AGL87, AGO1, AGO2, AGP23, AGP30, AGP41, AGT2, AGY1, AHG2, AHP2, AHP3, AIR12, AIR3, AIR9, AKR2, AKR4C10, AKR4C8, ALDH3I1, ALDH5F1, ALE2, ALIS5,
ALN, ALP, ALPHA-VPE, AMY3, ANN6, ANTR2, AO, AOC1, AOP3, AP1, APEM9, APG10, APK4, APR1, APR2, APRL5, APS3, APS4, AR791, ARA6, ARAD2, ARF12, ARF16, ARF19, ARF22,
ARF9, ARFA1F, ARFB1C, ARFD1A, ARL2, ARLA1D, ARO2, ARPC4, ASE3, ASG7, ASHR2, ASL9, ASP3, ASP4, ASP5, ASPG1, AT-HSFA5, AT1G01225, AT1G01350, AT1G01540, AT1G01910, AT1G01920, AT1G01930, AT1G01970, AT1G02020,
AT1G02030, AT1G02060, AT1G02270, AT1G02330, AT1G02550, AT1G02660, AT1G02670, AT1G02740, AT1G02750, AT1G02813, AT1G02816, AT1G03070, AT1G03200, AT1G03260, AT1G03270, AT1G03340, AT1G03365, AT1G03400, AT1G03440, AT1G03710, AT1G03920, AT1G04140, AT1G04425, AT1G04500, AT1G04501,
AT1G04645, AT1G04680, AT1G04945, AT1G04960, AT1G04970, AT1G05060, AT1G05210, AT1G05330, AT1G05380, AT1G05410, AT1G05577, AT1G05710, AT1G05770, AT1G05780, AT1G05860, AT1G05980, AT1G06070, AT1G06137, AT1G06270, AT1G06710, AT1G06890, AT1G07040, AT1G07280, AT1G07310, AT1G07660,
AT1G07702, AT1G07747, AT1G07850, AT1G07885, AT1G08110, AT1G08230, AT1G08310, AT1G08360, AT1G08610, AT1G08670, AT1G08760, AT1G08845, AT1G08870, AT1G08890, AT1G09230, AT1G09520, AT1G09590, AT1G09600, AT1G09620, AT1G09794, AT1G10000, AT1G10020, AT1G10095, AT1G10390, AT1G10682,
AT1G10690, AT1G10770, AT1G10800, AT1G10810, AT1G10865, AT1G11050, AT1G11060, AT1G11100, AT1G11175, AT1G11300, AT1G11380, AT1G11520, AT1G11630, AT1G11640, AT1G11670, AT1G11700, AT1G11930, AT1G12050, AT1G12310, AT1G12423, AT1G12590, AT1G12600, AT1G12650, AT1G12672, AT1G12730,
AT1G12800, AT1G12805, AT1G12810, AT1G12855, AT1G12870, AT1G12938, AT1G12960, AT1G13160, AT1G13200, AT1G13470, AT1G13550, AT1G13610, AT1G13640, AT1G13680, AT1G13780, AT1G13820, AT1G13910, AT1G14170, AT1G14200, AT1G14205, AT1G14260, AT1G14430, AT1G14460, AT1G14490, AT1G14500,
AT1G14560, AT1G14680, AT1G14810, AT1G14970, AT1G15002, AT1G15010, AT1G15150, AT1G15230, AT1G15240, AT1G15250, AT1G15260, AT1G15270, AT1G15405, AT1G15410, AT1G15415, AT1G15450, AT1G15480, AT1G15490, AT1G15772, AT1G15825, AT1G15830, AT1G15850, AT1G15860, AT1G16000, AT1G16170,
AT1G16180, AT1G16260, AT1G16270, AT1G16445, AT1G16480, AT1G16489, AT1G16500, AT1G16520, AT1G16740, AT1G16790, AT1G17130, AT1G17232, AT1G17340, AT1G17360, AT1G17430, AT1G17450, AT1G17490, AT1G17520, AT1G17670, AT1G17744, AT1G18090, AT1G18160, AT1G18170, AT1G18270, AT1G18280,
AT1G18410, AT1G18420, AT1G18485, AT1G18486, AT1G18490, AT1G18530, AT1G18610, AT1G18660, AT1G18735, AT1G18770, AT1G18773, AT1G18810, AT1G19060, AT1G19070, AT1G19200, AT1G19230, AT1G19240, AT1G19340, AT1G19370, AT1G19680, AT1G19690, AT1G19900, AT1G20065, AT1G20170, AT1G20180,
AT1G20220, AT1G20225, AT1G20230, AT1G20270, AT1G20280, AT1G20400, AT1G20540, AT1G20570, AT1G20580, AT1G20691, AT1G20890, AT1G20990, AT1G21060, AT1G21320, AT1G21323, AT1G21326, AT1G21350, AT1G21395, AT1G21470, AT1G21540, AT1G21660, AT1G21722, AT1G21800, AT1G22000, AT1G22200,
AT1G22330, AT1G22410, AT1G22510, AT1G22600, AT1G22750, AT1G22900, AT1G23040, AT1G23100, AT1G23149, AT1G23150, AT1G23250, AT1G23300, AT1G23560, AT1G23710, AT1G24050, AT1G24110, AT1G24159, AT1G24250, AT1G24267, AT1G24290, AT1G24320, AT1G24330, AT1G24485, AT1G24530, AT1G24735,
AT1G25240, AT1G25360, AT1G25472, AT1G25530, AT1G25570, AT1G26140, AT1G26190, AT1G26218, AT1G26220, AT1G26270, AT1G26490, AT1G26500, AT1G26520, AT1G26530, AT1G26640, AT1G26665, AT1G26720, AT1G26900, AT1G27000, AT1G27120, AT1G27410, AT1G27420, AT1G27520, AT1G27540, AT1G27565,
AT1G27570, AT1G27660, AT1G27690, AT1G27700, AT1G27880, AT1G28000, AT1G28060, AT1G28070, AT1G28080, AT1G28135, AT1G28281, AT1G28306, AT1G28307, AT1G28395, AT1G28500, AT1G28580, AT1G28590, AT1G28680, AT1G28760, AT1G28970, AT1G28980, AT1G29195, AT1G29310, AT1G29320, AT1G29600,
AT1G29640, AT1G29680, AT1G29870, AT1G29950, AT1G29951, AT1G29952, AT1G29960, AT1G30070, AT1G30280, AT1G30290, AT1G30300, AT1G30515, AT1G30590, AT1G30630, AT1G30640, AT1G30700, AT1G30760, AT1G30860, AT1G31000, AT1G31090, AT1G31163, AT1G31220, AT1G31370, AT1G31460, AT1G31730,
AT1G31835, AT1G31840, AT1G32120, AT1G32140, AT1G32172, AT1G32220, AT1G32225, AT1G32280, AT1G32290, AT1G32385, AT1G32630, AT1G32710, AT1G32763, AT1G32860, AT1G32920, AT1G33030, AT1G33220, AT1G33230, AT1G33475, AT1G33480, AT1G33600, AT1G33612, AT1G33750, AT1G33770, AT1G33810,
AT1G33880, AT1G33970, AT1G34040, AT1G34041, AT1G34110, AT1G34300, AT1G34340, AT1G34418, AT1G34575, AT1G35333, AT1G35375, AT1G35610, AT1G35780, AT1G36100, AT1G36150, AT1G36310, AT1G36640, AT1G36950, AT1G36980, AT1G42700, AT1G42960, AT1G43040, AT1G43580, AT1G43820, AT1G44050,
AT1G44080, AT1G44085, AT1G44414, AT1G44740, AT1G44940, AT1G44970, AT1G45100, AT1G45150, AT1G45160, AT1G45163, AT1G45229, AT1G45234, AT1G45236, AT1G45242, AT1G45545, AT1G46840, AT1G47330, AT1G47370, AT1G47497, AT1G47578, AT1G47730, AT1G47900, AT1G47980, AT1G48315, AT1G48360,
AT1G48405, AT1G48550, AT1G48560, AT1G48580, AT1G48650, AT1G48750, AT1G48780, AT1G48820, AT1G48830, AT1G48840, AT1G48870, AT1G48900, AT1G48950, AT1G49015, AT1G49330, AT1G49360, AT1G49580, AT1G49650, AT1G49700, AT1G49740, AT1G49850, AT1G50000, AT1G50080, AT1G50220, AT1G50380,
AT1G50440, AT1G50980, AT1G51055, AT1G51120, AT1G51130, AT1G51172, AT1G51350, AT1G51480, AT1G51560, AT1G51620, AT1G51645, AT1G51650, AT1G51805, AT1G52000, AT1G52110, AT1G52325, AT1G52330, AT1G52370, AT1G52430, AT1G52615, AT1G52618, AT1G52620, AT1G52680, AT1G52710, AT1G52910,
AT1G53010, AT1G53025, AT1G53060, AT1G53163, AT1G53366, AT1G53370, AT1G53530, AT1G53542, AT1G53645, AT1G53770, AT1G53950, AT1G54200, AT1G54240, AT1G54310, AT1G54320, AT1G54680, AT1G54700, AT1G54850, AT1G54870, AT1G55152, AT1G55170, AT1G55200, AT1G55530, AT1G55790, AT1G55840,
AT1G55950, AT1G55980, AT1G56145, AT1G56150, AT1G56165, AT1G56180, AT1G56190, AT1G56290, AT1G56380, AT1G56670, AT1G56710, AT1G57610, AT1G57690, AT1G57860, AT1G59675, AT1G59722, AT1G59780, AT1G59865, AT1G59950, AT1G59960, AT1G60080, AT1G60110, AT1G60360, AT1G60370, AT1G60640,
AT1G60690, AT1G60700, AT1G60750, AT1G60890, AT1G60990, AT1G61030, AT1G61150, AT1G61255, AT1G61330, AT1G61370, AT1G61667, AT1G61750, AT1G61880, AT1G62181, AT1G62420, AT1G62660, AT1G62850, AT1G62935, AT1G63100, AT1G63190, AT1G63230, AT1G63310, AT1G63610, AT1G63660, AT1G63720,
AT1G63860, AT1G63870, AT1G63880, AT1G63980, AT1G64065, AT1G64107, AT1G64185, AT1G64310, AT1G64405, AT1G64430, AT1G64561, AT1G64563, AT1G64572, AT1G64700, AT1G64850, AT1G64890, AT1G65080, AT1G65200, AT1G65270, AT1G65280, AT1G65342, AT1G65481, AT1G65483, AT1G65550, AT1G66020,
AT1G66130, AT1G66245, AT1G66475, AT1G66480, AT1G66540, AT1G66610, AT1G66660, AT1G66800, AT1G66820, AT1G66850, AT1G67035, AT1G67350, AT1G67570, AT1G67620, AT1G67660, AT1G67750, AT1G67760, AT1G67850, AT1G67860, AT1G67865, AT1G68030, AT1G68200, AT1G68230, AT1G68238, AT1G68360,
AT1G68380, AT1G68410, AT1G68420, AT1G68568, AT1G68580, AT1G68862, AT1G68872, AT1G68875, AT1G69060, AT1G69160, AT1G69510, AT1G69570, AT1G69587, AT1G69800, AT1G69890, AT1G70080, AT1G70130, AT1G70209, AT1G70220, AT1G70350, AT1G70360, AT1G70450, AT1G70600, AT1G70949, AT1G70950,
AT1G71015, AT1G71090, AT1G71170, AT1G71180, AT1G71210, AT1G71240, AT1G71250, AT1G71450, AT1G71460, AT1G71470, AT1G71980, AT1G72010, AT1G72020, AT1G72030, AT1G72160, AT1G72170, AT1G72250, AT1G72550, AT1G72570, AT1G72720, AT1G72800, AT1G72820, AT1G72855, AT1G73020, AT1G73040,
AT1G73160, AT1G73230, AT1G73530, AT1G73700, AT1G73710, AT1G73760, AT1G73770, AT1G73850, AT1G73875, AT1G73885, AT1G73970, AT1G73980, AT1G74088, AT1G74330, AT1G74370, AT1G74390, AT1G74400, AT1G74450, AT1G74453, AT1G74456, AT1G74458, AT1G74460, AT1G74470, AT1G74490, AT1G74680,
AT1G74730, AT1G74770, AT1G74780, AT1G74860, AT1G74929, AT1G75280, AT1G75335, AT1G75620, AT1G75640, AT1G75650, AT1G75670, AT1G75717, AT1G75810, AT1G75900, AT1G75980, AT1G76020, AT1G76050, AT1G76230, AT1G76370, AT1G76400, AT1G76405, AT1G76510, AT1G76600, AT1G76620, AT1G76880,
AT1G76954, AT1G77090, AT1G77093, AT1G77122, AT1G77280, AT1G77400, AT1G77420, AT1G77580, AT1G77620, AT1G77700, AT1G78310, AT1G78620, AT1G78830, AT1G78915, AT1G78922, AT1G78995, AT1G79010, AT1G79020, AT1G79030, AT1G79160, AT1G79290, AT1G79520, AT1G79640, AT1G79660, AT1G79870,
AT1G80060, AT1G80200, AT1G80250, AT1G80400, AT1G80530, AT1G80550, AT1G80555, AT1G80580, AT1G80700, AT1G80720, AT1G80850, AT1G80970, AT1G80990, AT2G01010, AT2G01020, AT2G01021, AT2G01023, AT2G01060, AT2G01080, AT2G01090, AT2G01130, AT2G01310, AT2G01330, AT2G01422, AT2G01580,
AT2G01600, AT2G01720, AT2G01870, AT2G01900, AT2G02061, AT2G02550, AT2G02835, AT2G02840, AT2G02880, AT2G03040, AT2G03280, AT2G03290, AT2G03430, AT2G03580, AT2G03630, AT2G04070, AT2G04090, AT2G04360, AT2G04570, AT2G04845, AT2G04900, AT2G05120, AT2G05160, AT2G05220, AT2G05330,
AT2G05915, AT2G05920, AT2G06002, AT2G06040, AT2G06960, AT2G07170, AT2G07280, AT2G07360, AT2G07676, AT2G07687, AT2G07719, AT2G07825, AT2G07827, AT2G08986, AT2G09795, AT2G10014, AT2G11271, AT2G12170, AT2G12461, AT2G12462, AT2G12935, AT2G13150, AT2G13950, AT2G14289, AT2G14460,
AT2G14710, AT2G14860, AT2G14910, AT2G15110, AT2G15360, AT2G15420, AT2G15590, AT2G15690, AT2G15980, AT2G16019, AT2G16020, AT2G16250, AT2G16360, AT2G16380, AT2G16580, AT2G16586, AT2G16750, AT2G16940, AT2G17020, AT2G17030, AT2G17530, AT2G17580, AT2G17650, AT2G17660, AT2G17670,
AT2G17787, AT2G17845, AT2G17960, AT2G18010, AT2G18070, AT2G18196, AT2G18240, AT2G18680, AT2G18850, AT2G18876, AT2G18900, AT2G19080, AT2G19220, AT2G19270, AT2G19280, AT2G19385, AT2G19460, AT2G19630, AT2G19710, AT2G19730, AT2G19750, AT2G20110, AT2G20250, AT2G20362, AT2G20400,
AT2G20465, AT2G20500, AT2G20784, AT2G20835, AT2G20970, AT2G21080, AT2G21340, AT2G21350, AT2G21360, AT2G21520, AT2G21720, AT2G21780, AT2G21850, AT2G21860, AT2G21960, AT2G21980, AT2G22201, AT2G22400, AT2G22425, AT2G22580, AT2G22730, AT2G22820, AT2G22821, AT2G22900, AT2G23160,
AT2G23321, AT2G23520, AT2G23910, AT2G23940, AT2G24040, AT2G24300, AT2G24320, AT2G24330, AT2G24550, AT2G24560, AT2G24592, AT2G24780, AT2G24945, AT2G25010, AT2G25120, AT2G25130, AT2G25210, AT2G25355, AT2G25409, AT2G25420, AT2G25530, AT2G25565, AT2G25970, AT2G26120, AT2G26130,
AT2G26135, AT2G26230, AT2G26355, AT2G26511, AT2G26690, AT2G26800, AT2G27130, AT2G27285, AT2G27330, AT2G27340, AT2G27390, AT2G27460, AT2G27590, AT2G27680, AT2G28060, AT2G28200, AT2G28426, AT2G28507, AT2G28620, AT2G28690, AT2G28725, AT2G28730, AT2G28780, AT2G28920, AT2G28990,
AT2G29065, AT2G29260, AT2G29500, AT2G29510, AT2G29590, AT2G29605, AT2G29628, AT2G30220, AT2G30320, AT2G30350, AT2G30362, AT2G30450, AT2G30460, AT2G30505, AT2G30690, AT2G30766, AT2G30780, AT2G30925, AT2G30930, AT2G31018, AT2G31040, AT2G31130, AT2G31141, AT2G31370, AT2G31390,
AT2G31410, AT2G31432, AT2G31460, AT2G31490, AT2G31710, AT2G31800, AT2G31862, AT2G32070, AT2G32240, AT2G32310, AT2G32350, AT2G32450, AT2G32550, AT2G32710, AT2G32785, AT2G32850, AT2G32880, AT2G32885, AT2G33180, AT2G33250, AT2G33280, AT2G33350, AT2G33520, AT2G33550, AT2G33655,
AT2G33660, AT2G33796, AT2G33840, AT2G33847, AT2G33920, AT2G34160, AT2G34310, AT2G34740, AT2G34910, AT2G35040, AT2G35075, AT2G35220, AT2G35290, AT2G35450, AT2G35460, AT2G35490, AT2G35580, AT2G35605, AT2G35795, AT2G35880, AT2G35900, AT2G35920, AT2G35970, AT2G36130, AT2G36200,
AT2G36220, AT2G36240, AT2G36290, AT2G36295, AT2G36854, AT2G36885, AT2G36895, AT2G37100, AT2G37160, AT2G37190, AT2G37195, AT2G37400, AT2G37470, AT2G37478, AT2G37480, AT2G37650, AT2G37680, AT2G37690, AT2G37780, AT2G37840, AT2G37890, AT2G37930, AT2G37950, AT2G37975, AT2G38000,
AT2G38152, AT2G38160, AT2G38350, AT2G38365, AT2G38390, AT2G38480, AT2G38660, AT2G38695, AT2G39100, AT2G39170, AT2G39320, AT2G39440, AT2G39620, AT2G39865, AT2G39870, AT2G39950, AT2G39975, AT2G40008, AT2G40260, AT2G40350, AT2G40400, AT2G40450, AT2G40480, AT2G40560, AT2G40600,
AT2G40710, AT2G40770, AT2G40780, AT2G40990, AT2G40995, AT2G41170, AT2G41190, AT2G41550, AT2G41600, AT2G41610, AT2G41705, AT2G41710, AT2G41730, AT2G41760, AT2G41905, AT2G41960, AT2G42040, AT2G42140, AT2G42480, AT2G42485, AT2G42510, AT2G42750, AT2G42900, AT2G42940, AT2G42960,
AT2G42980, AT2G42990, AT2G43210, AT2G43235, AT2G43270, AT2G43310, AT2G43470, AT2G43700, AT2G43720, AT2G43800, AT2G43865, AT2G43890, AT2G43960, AT2G43990, AT2G44000, AT2G44140, AT2G44200, AT2G44340, AT2G44390, AT2G44400, AT2G44510, AT2G44730, AT2G44735, AT2G44830, AT2G44860,
AT2G44870, AT2G44940, AT2G45135, AT2G45180, AT2G45260, AT2G45590, AT2G45620, AT2G45730, AT2G45860, AT2G45870, AT2G45910, AT2G46100, AT2G46140, AT2G46150, AT2G46170, AT2G46230, AT2G46290, AT2G46300, AT2G46308, AT2G46360, AT2G46520, AT2G46550, AT2G46600, AT2G46690, AT2G47050,
AT2G47390, AT2G47480, AT2G47640, AT2G47660, AT2G47740, AT2G47870, AT2G47895, AT2G48060, AT2G48090, AT2G48100, AT3G01015, AT3G01060, AT3G01160, AT3G01170, AT3G01400, AT3G01430, AT3G01435, AT3G01490, AT3G01520, AT3G01560, AT3G01580, AT3G01620, AT3G01790, AT3G01850, AT3G01860,
AT3G01880, AT3G01890, AT3G02100, AT3G02120, AT3G02125, AT3G02290, AT3G02330, AT3G02335, AT3G02340, AT3G02370, AT3G02630, AT3G02650, AT3G02700, AT3G02710, AT3G02750, AT3G02790, AT3G02890, AT3G02960, AT3G03030, AT3G03080, AT3G03130, AT3G03270, AT3G03272, AT3G03280, AT3G03370,
AT3G03700, AT3G04250, AT3G04350, AT3G04450, AT3G04760, AT3G04820, AT3G04830, AT3G04850, AT3G04854, AT3G04900, AT3G04920, AT3G04970, AT3G05000, AT3G05425, AT3G05470, AT3G05600, AT3G05602, AT3G05610, AT3G05670, AT3G05900, AT3G05975, AT3G06150, AT3G06160, AT3G06320, AT3G06340,
AT3G06470, AT3G06520, AT3G06530, AT3G06640, AT3G06700, AT3G06750, AT3G06830, AT3G07025, AT3G07030, AT3G07110, AT3G07170, AT3G07180, AT3G07185, AT3G07190, AT3G07215, AT3G07250, AT3G07273, AT3G07290, AT3G07300, AT3G07310, AT3G07470, AT3G07480, AT3G07522, AT3G07540, AT3G07565,
AT3G07840, AT3G07920, AT3G08030, AT3G08570, AT3G08600, AT3G08610, AT3G08620, AT3G08636, AT3G08640, AT3G08670, AT3G08790, AT3G08890, AT3G08910, AT3G08920, AT3G09000, AT3G09040, AT3G09050, AT3G09085, AT3G09280, AT3G09410, AT3G09430, AT3G09550, AT3G09670, AT3G09690, AT3G09720,
AT3G09730, AT3G09760, AT3G09800, AT3G09850, AT3G09860, AT3G09890, AT3G09980, AT3G10180, AT3G10190, AT3G10540, AT3G10590, AT3G10950, AT3G11130, AT3G11230, AT3G11290, AT3G11350, AT3G11380, AT3G11390, AT3G11560, AT3G11640, AT3G11990, AT3G12000, AT3G12010, AT3G12012, AT3G12040,
AT3G12130, AT3G12150, AT3G12345, AT3G12350, AT3G12385, AT3G12390, AT3G12440, AT3G12540, AT3G12585, AT3G12587, AT3G12685, AT3G12840, AT3G12870, AT3G12955, AT3G13040, AT3G13070, AT3G13190, AT3G13226, AT3G13228, AT3G13275, AT3G13277, AT3G13310, AT3G13430, AT3G13433, AT3G13500,
AT3G13672, AT3G14160, AT3G14320, AT3G14390, AT3G14395, AT3G14595, AT3G14600, AT3G14780, AT3G14860, AT3G14870, AT3G14910, AT3G14981, AT3G15040, AT3G15055, AT3G15090, AT3G15120, AT3G15140, AT3G15160, AT3G15200, AT3G15350, AT3G15520, AT3G15548, AT3G15550, AT3G15830, AT3G15860,
AT3G16120, AT3G16160, AT3G16200, AT3G16370, AT3G16565, AT3G16580, AT3G16750, AT3G16760, AT3G16840, AT3G17712, AT3G17830, AT3G17900, AT3G18170, AT3G18190, AT3G18230, AT3G18235, AT3G18240, AT3G18295, AT3G18420, AT3G18500, AT3G18760, AT3G18860, AT3G18900, AT3G18940, AT3G19200,
AT3G19230, AT3G19240, AT3G19274, AT3G19508, AT3G19515, AT3G19595, AT3G19615, AT3G19620, AT3G19630, AT3G19880, AT3G20170, AT3G20300, AT3G20340, AT3G20710, AT3G20720, AT3G20800, AT3G20898, AT3G21120, AT3G21320, AT3G21371, AT3G21380, AT3G21400, AT3G21610, AT3G22230, AT3G22415,
AT3G22540, AT3G22660, AT3G22670, AT3G22720, AT3G22750, AT3G22910, AT3G22968, AT3G22970, AT3G22980, AT3G23080, AT3G23200, AT3G23310, AT3G23510, AT3G23530, AT3G23700, AT3G23750, AT3G23760, AT3G23770, AT3G23955, AT3G24030, AT3G24080, AT3G24120, AT3G24180, AT3G24530, AT3G24690,
AT3G24710, AT3G24715, AT3G25221, AT3G25430, AT3G25610, AT3G25660, AT3G25719, AT3G25720, AT3G25805, AT3G25880, AT3G26085, AT3G26350, AT3G26480, AT3G26490, AT3G26550, AT3G26560, AT3G26561, AT3G26850, AT3G26855, AT3G27090, AT3G27220, AT3G27230, AT3G27250, AT3G27290, AT3G27416,
AT3G27420, AT3G27550, AT3G27600, AT3G27825, AT3G27900, AT3G27999, AT3G28040, AT3G28170, AT3G28480, AT3G28750, AT3G29060, AT3G29170, AT3G29180, AT3G29185, AT3G29260, AT3G29430, AT3G29580, AT3G29635, AT3G29720, AT3G29790, AT3G30160, AT3G30230, AT3G30235, AT3G30380, AT3G30705,
AT3G31910, AT3G32980, AT3G41761, AT3G41762, AT3G41768, AT3G41979, AT3G42160, AT3G42380, AT3G42660, AT3G42860, AT3G43150, AT3G43250, AT3G43420, AT3G43500, AT3G43580, AT3G43583, AT3G43590, AT3G43623, AT3G43750, AT3G43950, AT3G44070, AT3G44235, AT3G44450, AT3G44700, AT3G44704,
AT3G44784, AT3G44935, AT3G44955, AT3G45040, AT3G45050, AT3G45200, AT3G45400, AT3G45443, AT3G45450, AT3G45460, AT3G45525, AT3G45540, AT3G45570, AT3G45638, AT3G45720, AT3G46210, AT3G46220, AT3G46500, AT3G46650, AT3G46658, AT3G46700, AT3G46720, AT3G46800, AT3G46810, AT3G46950,
AT3G47080, AT3G47120, AT3G47130, AT3G47295, AT3G47510, AT3G47580, AT3G47890, AT3G47910, AT3G48120, AT3G48195, AT3G48275, AT3G48380, AT3G48425, AT3G48440, AT3G48490, AT3G48515, AT3G48800, AT3G48810, AT3G48900, AT3G48950, AT3G49060, AT3G49140, AT3G49230, AT3G49340, AT3G49450,
AT3G49540, AT3G49601, AT3G49744, AT3G49890, AT3G50120, AT3G50123, AT3G50160, AT3G50380, AT3G50430, AT3G50550, AT3G50590, AT3G50674, AT3G50764, AT3G50845, AT3G50850, AT3G50860, AT3G50880, AT3G51130, AT3G51320, AT3G51325, AT3G51470, AT3G51710, AT3G51870, AT3G51915, AT3G52030,
AT3G52060, AT3G52130, AT3G52220, AT3G52230, AT3G52350, AT3G52470, AT3G52565, AT3G52570, AT3G52620, AT3G52670, AT3G52730, AT3G52860, AT3G53320, AT3G53330, AT3G53365, AT3G53400, AT3G53402, AT3G53470, AT3G53640, AT3G53650, AT3G53680, AT3G53840, AT3G53940, AT3G54085, AT3G54150,
AT3G54160, AT3G54360, AT3G54363, AT3G54366, AT3G54470, AT3G54740, AT3G54790, AT3G54800, AT3G54940, AT3G55160, AT3G55485, AT3G55590, AT3G55600, AT3G55680, AT3G55690, AT3G55735, AT3G55810, AT3G55900, AT3G55910, AT3G55920, AT3G56020, AT3G56030, AT3G56290, AT3G56300, AT3G56460,
AT3G56470, AT3G56610, AT3G56920, AT3G56930, AT3G57210, AT3G57220, AT3G57370, AT3G57380, AT3G57400, AT3G57440, AT3G57680, AT3G57730, AT3G57785, AT3G57810, AT3G57970, AT3G58050, AT3G58140, AT3G58180, AT3G58220, AT3G58240, AT3G58260, AT3G58290, AT3G58390, AT3G58410, AT3G58420,
AT3G58470, AT3G58480, AT3G58530, AT3G58760, AT3G58860, AT3G58930, AT3G58950, AT3G59040, AT3G59052, AT3G59120, AT3G59130, AT3G59290, AT3G59330, AT3G59480, AT3G59750, AT3G59870, AT3G59930, AT3G60090, AT3G60260, AT3G60318, AT3G60380, AT3G60490, AT3G60510, AT3G60540, AT3G60680,
AT3G60805, AT3G60810, AT3G60897, AT3G60910, AT3G60972, AT3G60990, AT3G61010, AT3G61035, AT3G61100, AT3G61105, AT3G61160, AT3G61180, AT3G61198, AT3G61260, AT3G61270, AT3G61280, AT3G61410, AT3G61520, AT3G61560, AT3G61678, AT3G61690, AT3G61715, AT3G61810, AT3G61898, AT3G61930,
AT3G61980, AT3G62060, AT3G62110, AT3G62240, AT3G62510, AT3G62590, AT3G62640, AT3G62650, AT3G62710, AT3G62790, AT3G62840, AT3G63052, AT3G63070, AT3G63090, AT3G63270, AT3G63480, AT3G63510, AT4G00030, AT4G00085, AT4G00090, AT4G00232, AT4G00234, AT4G00270, AT4G00530, AT4G00695,
AT4G00752, AT4G00890, AT4G00975, AT4G01130, AT4G01290, AT4G01328, AT4G01455, AT4G01671, AT4G01860, AT4G01865, AT4G01880, AT4G01883, AT4G01925, AT4G01960, AT4G02000, AT4G02100, AT4G02541, AT4G02690, AT4G02725, AT4G02740, AT4G02760, AT4G02880, AT4G02900, AT4G03120, AT4G03260,
AT4G03285, AT4G03290, AT4G03340, AT4G03440, AT4G03443, AT4G03480, AT4G03566, AT4G03590, AT4G03620, AT4G03630, AT4G03830, AT4G03935, AT4G04223, AT4G04315, AT4G04614, AT4G04730, AT4G04760, AT4G04775, AT4G04953, AT4G05030, AT4G05040, AT4G05070, AT4G05071, AT4G05160, AT4G05170,
AT4G05230, AT4G05240, AT4G05380, AT4G05470, AT4G05620, AT4G06536, AT4G06639, AT4G06688, AT4G07408, AT4G07950, AT4G08140, AT4G08210, AT4G08230, AT4G08310, AT4G08330, AT4G08460, AT4G08540, AT4G08895, AT4G08967, AT4G09012, AT4G09150, AT4G09420, AT4G09432, AT4G09490, AT4G09530,
AT4G09580, AT4G09630, AT4G09647, AT4G09649, AT4G09690, AT4G09830, AT4G09920, AT4G09930, AT4G09965, AT4G09970, AT4G10010, AT4G10070, AT4G10130, AT4G10140, AT4G10500, AT4G10596, AT4G10815, AT4G10930, AT4G11160, AT4G11175, AT4G11355, AT4G11385, AT4G11560, AT4G11570, AT4G11670,
AT4G11680, AT4G11690, AT4G11750, AT4G11940, AT4G11950, AT4G11990, AT4G12005, AT4G12130, AT4G12170, AT4G12280, AT4G12500, AT4G12760, AT4G12930, AT4G12940, AT4G13010, AT4G13100, AT4G13170, AT4G13220, AT4G13440, AT4G13490, AT4G13530, AT4G13615, AT4G13710, AT4G13860, AT4G13960
